Disease: chronic lymphocytic leukemia
Species: Xenopus laevis
Database: Alliance of Genome Resources disease annotations
Description: A lymphocytic leukemia characterized by over production of B-cells and their accumulation in bone marrow and blood.
Identifier: DOID:1040
Synonyms: B-cell chronic lymphocytic leukaemia; chronic lymphatic leukaemia; chronic lymphatic leukemia; chronic lymphocytic leukaemia; chronic lymphoid leukemia; CLL
Parent terms: is a lymphoma; is a lymphoid leukemia
Child terms with annotated genes: prolymphocytic leukemia (1); hairy cell leukemia (2)
Evidence codes: IEA electronic annotation

Associated genes (15):
- ak3.L (adenylate kinase 3 L homeolog): marker via orthology, IEA based on AK3 (Hsa)
- ak3.S (adenylate kinase 3 S homeolog): marker via orthology, IEA based on AK3 (Hsa)
- cd40lg.L (CD40 ligand (TNF superfamily, member 5, hyper-IgM syndrome) L homeolog): marker via orthology, IEA based on CD40LG (Hsa)
- cd40lg.S (CD40 ligand (TNF superfamily, member 5, hyper-IgM syndrome) S homeolog): marker via orthology, IEA based on CD40LG (Hsa)
- cd79b.L (CD79b molecule L homeolog): implicated via orthology, IEA based on CD79B (Hsa)
- cd86.L (T-lymphocyte activation antigen CD86 L homeolog): implicated via orthology, IEA based on CD86 (Hsa)
- cd86.S (T-lymphocyte activation antigen CD86 S homeolog): implicated via orthology, IEA based on CD86 (Hsa)
- irf4.L (interferon regulatory factor 4 L homeolog): implicated via orthology, IEA based on IRF4 (Hsa)
- irf4.S (interferon regulatory factor 4 S homeolog): implicated via orthology, IEA based on IRF4 (Hsa)
- myc.L (MYC proto-oncogene, bHLH transcription factor L homeolog): marker via orthology, IEA based on MYC (Hsa)
- myc.S (MYC proto-oncogene, bHLH transcription factor S homeolog): marker via orthology, IEA based on MYC (Hsa)
- ptpn22.L (protein tyrosine phosphatase non-receptor type 22 L homeolog): marker via orthology, IEA based on PTPN22 (Hsa) | implicated via orthology, IEA based on PTPN22 (Hsa)
- ror1.L (receptor tyrosine kinase-like orphan receptor 1 L homeolog): implicated via orthology, IEA based on ROR1 (Hsa)
- ror1.S (receptor tyrosine kinase-like orphan receptor 1 S homeolog): implicated via orthology, IEA based on ROR1 (Hsa)
- stat3.L (signal transducer and activator of transcription 3 gene 1 L homeolog): marker via orthology, IEA based on STAT3 (Hsa)

Further genes annotated to more specific terms (3):
gpx1.S jak3.L gpx1.L
